GO term: oxaloacetate transport
Species: Drosophila melanogaster
Database: Gene Ontology annotations
Description: The directed movement of oxaloacetate, the anion of oxobutanedioic acid, into, out of or within a cell, or between cells, by means of some agent such as a transporter or pore.
Identifier: GO:0015729
Parent terms: is a C4-dicarboxylate transport
Child terms with annotated genes: oxaloacetate(2-) transmembrane transport (5)
Aspect: biological process
Evidence codes: IBA biological aspect of ancestor; IDA direct assay

Genes annotated directly (1):
- Dic1 (Dicarboxylate carrier 1): involved in, IDA PMID:21130726; IBA

Genes annotated directly: involved in, IBA (4):
- CG6893 (uncharacterized protein)
- CG16736 (uncharacterized protein)
- Dic2 (Dicarboxylate carrier 2)
- Dic3 (Dicarboxylate carrier 3)
